Organism: Mus musculus
Source: miEAA, GO Annotations indirect mature

microRNAs (22):
- mmu-miR-669c-5p
- mmu-miR-125a-5p
- mmu-miR-362-5p
- mmu-miR-124-3p
- mmu-miR-20a-5p
- mmu-miR-297a-5p
- mmu-let-7b-5p
- mmu-miR-669n
- mmu-miR-223-3p
- mmu-miR-301b-3p
- mmu-miR-376b-3p
- mmu-miR-17-5p
- mmu-miR-181a-5p
- mmu-miR-106a-5p
- mmu-miR-125b-5p
- mmu-miR-3093-5p
- mmu-miR-674-5p
- mmu-miR-340-5p
- mmu-miR-106b-5p
- mmu-miR-129-5p
- mmu-miR-93-5p
- mmu-miR-3473d

microRNA set: negative regulation of hydrogen peroxide biosynthetic process (GO:0010730)
